Organism: Canis lupus familiaris
Source: miRDB v6.0
Method: targets predicted by MirTarget, scored from 50 to 100; a score above 80 is most likely real

Predicted targets, score 80 to 90 (50):
TRAM1L1 RNPC3 LOC491462 CD3G B3GALT1 NR1D2 EYA2 MTX3 SPATA17 IPO11 TMX3 SLC38A3 CENPA SENP1 SEMA5A ST6GAL1 GPC6 CDCA5 PDE5A SAMD4B API5 UBXN4 ERC2 CCDC30 TLN2
CHTOP TMX1 MAP9 KCNT2 IL17RD COPS4 UBE2L3 SNAP23 FGFR2 SKA2 FXR1 MYOCD DDX46 IL5 TMEM242 TDRD5 LOC100855990 BRF2 STYXL2 CRISP2 EID1 TCF15 PHF21A ARHGAP26 SLC7A14

Predicted targets, score 90 to 100 (16):
CHST11 CREBBP CREBRF ETV1 GCN1 HOXC10 MSL2 PCSK1 PGAP1 POLD3 RGS3 RPP21 SLTM SNX10 TEFM TM9SF3

Transcript models since retired from RefSeq, score 80 or more (132):
- XM_014122766
- XM_005633766
- XM_014121243
- XM_014109454
- XM_014108754
- XM_014122321
- XM_014122762
- XM_005640271
- XM_005637451
- XM_005629374
- XM_856804
- XM_005629273
- XM_014109450
- XM_005642428
- XM_005622971
- XM_845216
- XM_014121058
- XM_014110867
- XM_005616019
- XM_014114593
- XM_014121239
- XM_014108094
- XM_005641426
- XM_847968
- XM_014114589
- XM_014121238
- XM_005636908
- XM_535497
- XM_014122318
- XM_005639813
- XM_014121241
- XM_014114559
- XM_014117724
- XM_014122763
- XM_005616020
- XM_014112066
- XM_005629806
- XM_005631457
- XM_005641425
- XM_014118281
- XM_014109413
- XM_014115484
- XM_014119651
- XM_014122764
- XM_548171
- XM_005629271
- XM_005640487
- XM_014109451
- XM_014110324
- XM_005628565
- XM_014110904
- XM_014121055
- XM_014119796
- XM_005631464
- XM_005626427
- XM_014119729
- XM_014121242
- XM_005631294
- XM_014119652
- XM_547196
- XM_014121062
- XM_014121047
- XM_014121237
- XM_014109456
- XM_014115502
- XM_005637450
- XM_014121050
- XM_014115213
- XM_014121240
- XM_014122319
- XM_005626529
- XM_014121061
- XM_005633413
- XM_014109453
- XM_005639671
- XM_014108755
- XM_014121063
- XM_014122778
- XM_014109452
- XM_014119266
- XM_014112131
- XM_005616018
- XM_005637445
- XM_005621874
- XM_005629272
- XM_014121056
- XM_014119584
- XM_014121059
- XM_014114587
- XM_014108756
- XM_014108757
- XM_005628575
- XM_005641259
- XM_014122317
- XM_014110163
- XM_014122316
- XM_014122322
- XM_005641258
- XM_005637456
- XM_014122767
- XM_859168
- XM_014118282
- XM_005637447
- XM_014108009
- XM_014108404
- XM_005636906
- XM_005637455
- XM_005637454
- XM_005622461
- XM_014118802
- XM_014122765
- XM_014110310
- XM_544974
- XM_014122768
- XM_014109455
- XM_005637446
- XM_005629419
- XM_014117666
- XM_014122470
- XM_014122761
- XM_014121053
- XM_005637448
- XM_014118280
- XM_014117667
- XM_014116993
- XM_014122827
- XM_014119583
- XM_014110860
- XM_005637449
- XM_014108403
- XM_014110327
- XM_534823

microRNA: cfa-miR-207
